ER overload response
Xenopus tropicalis, Gene Ontology annotations

The series of molecular signals initiated by the accumulation of normal or misfolded proteins in the endoplasmic reticulum and leading to activation of transcription by NF-kappaB.

Identifier: GO:0006983
Synonyms: endoplasmic reticulum overload response; EOR; ER-overload response
Parent terms: is a ER-nucleus signaling pathway; is a response to endoplasmic reticulum stress; is a cellular response to biotic stimulus
Aspect: biological process
Evidence codes: IBA biological aspect of ancestor

Genes annotated directly (1):
- ddit3 (DNA damage inducible transcript 3): involved in, IBA
